Organism: Homo sapiens
Source: miEAA, miRPathDB GO Biological process mature

microRNAs (5):
- hsa-miR-125a-5p
- hsa-miR-200b-3p
- hsa-miR-200c-3p
- hsa-miR-24-2-5p
- hsa-miR-429

microRNA set: positive regulation of skeletal muscle fiber development
